Phenotype: Macular drusen
Species: Homo sapiens
Database: Human Phenotype Ontology gene annotations
Description: Drusen localted in the macula.
Identifier: HP:0030499
Parent terms: is a Drusen; is a Yellow/white macular lesion

Genes with this phenotype in their diseases (8):
- CFH (complement factor H): Autosomal dominant drusen (ORPHA:75376, obligate)
- UNC119 (unc-119 lipid binding chaperone): cone-rod dystrophy 24 (OMIM:620342, 1/1)
- CFI (complement factor I): Autosomal dominant drusen (ORPHA:75376, obligate)
- CFHR1 (complement factor H related 1): age related macular degeneration 1 (OMIM:603075, 10/10)
- EFEMP1 (EGF-like fibulin extracellular matrix protein 1): Autosomal dominant drusen (ORPHA:75376, obligate)
- CFHR3 (complement factor H related 3): age related macular degeneration 1 (OMIM:603075, 10/10)
- HMCN1 (hemicentin 1): age related macular degeneration 1 (OMIM:603075, 10/10)
- APOE (apolipoprotein E): age related macular degeneration 1 (OMIM:603075, 10/10)
